# spanning component of plasma membrane

Organism: Homo sapiens
Source: Harmonizome dataset COMPARTMENTS Text-mining Protein Localization Evidence Scores
Set type: cellular component
Association: protein-cellular component associations from automated text-mining of biomedical literature
Measurement: association by text-mining

The component of the plasma membrane consisting of gene products and protein complexes that have some part that spans both leaflets of the membrane. (Gene Ontology, GO_0044214)

Genes (1638):
RHO, NOTCH1, TPM3, DNAH8, ERBB2, ERVW-1, CFTR, ABCB1, PTPN11, PTPRD, EGFR, ADAM17, PTPN12, ST14, CD4, RBM10, TSPAN16, CHRNA4, LHFPL5, PSEN1, KCNQ1, CASP3, FURIN, TSPAN1, TSHR,
TYROBP, CD44, ADCY2, SRC, MICA, TNF, KCNE1, BAX, CA12, SDC1, MUC1, CD81, FGFR3, TNFSF13B, MUC4, PTPN3, TMPRSS4, ERN1, INS, ADAM10, NCSTN, LCK, CD9, INSR, ATP4A,
SDC4, ATP12A, FN1, APH1A, SMO, TMPRSS6, CA9, BST2, HLA-B, BACE1, TMPRSS2, RET, ERBB4, EIF3A, HPN, TARP, EPOR, ERBB3, PTCH1, OCLN, LHCGR, GHR, MGAM, CA14, CD82,
TGFB1, PSENEN, HM13, CD53, CDH1, LAT, CD247, SCTR, APP, FSHR, GYPA, BSG, CASP8, COL17A1, CA5A, BCL2L1, AKT1, PTS, FASLG, KL, ADRB2, MET, CD79B, HAMP, TNFRSF1A,
TMC1, CA5B, SPINT1, CA6, PDPN, SIRPA, KCNJ2, FGFR1, ABCC1, CASP9, FGFR2, PLN, CA8, CXCL16, ANXA5, AQP1, LAT2, CD79A, CCR5, CA7, CA2, CD63, DAG1, TMEFF2, CD55,
FGF1, TMPRSS3, FXYD1, TNFRSF1B, CALM1, CALM2, CALM3, TFRC, SYK, ABCC8, TJP1, HTR3A, TNFRSF13C, NOTCH4, NRP1, FYN, ANK1, IL2RA, CD151, NGFR, CA13, CD37, SCN4A, IFITM1, JAK2,
HBEGF, GRB2, ADAM12, KLRC3, SLC2A1, HGFAC, CD47, CORIN, SDC2, GUCY2C, RAMP1, GNRHR, CD40, KIT, LDLR, PRNP, ATP11A, HLA-A, ADGRE5, ANO6, ALPP, ATF6, CDCP1, SLC4A1, KCNE2,
ABCG2, NRG1, PRF1, KCNA2, DLK1, ADCY10, LYN, ALPG, ALPL, MC4R, CRIM1, SCN8A, SCN3A, IL2, GYPE, CANX, CA3, P2RX2, SLC6A4, PAG1, NPPA, NPR1, ALB, F3, CALCRL,
EFNB1, NGF, TP53, SELL, CSF1R, SEMA4D, CA4, TRAC, IL3, GYPC, CAMLG, ADAM9, PRLR, IFITM3, GET3, FGFR4, KLRK1, CD38, KCNJ11, SCN5A, TLR4, KCNE3, PTPRA, CXCR6, PSEN2,
GJA1, CEACAM1, JUP, KCNMA1, CLEC2B, ASIC1, CA1, TNFSF10, FCGR1A, PTPRZ1, FCER1G, ATP7A, IGF1R, CD46, ITGB3, FXYD3, SDC3, OPRM1, CD3G, BCR, TYRO3, CMTM5, P2RX4, FCGR2B, NOTCH3,
GNA11, HGF, RYR1, SEMA6A, KCNH2, CDH2, CD19, EIF2AK3, GNA15, TMC2, KITLG, MPL, LRIG1, EFNB2, SEBOX, MMP14, CD40LG, IGF1, EPB41, MUC16, CLDN1, CLPTM1L, CD3D, CHRNB2, DSCAM,
CD69, LRRTM2, PKD1, CLDN7, PLXNB1, FGF23, IFITM5, IFNAR2, PTPRF, CDSN, NOTCH2, ANO2, PMP22, STX1A, SLC11A1, SLC11A2, PTH, KLRA1P, CLEC10A, SEC61A1, LAPTM4B, TGFBR2, CD34, BACE2, FXYD4,
ITGB2, JUN, DPP4, FLT1, JAG1, DECR1, TSPAN8, NPR3, VEGFA, ABCB4, RAMP2, DSG1, TRHR, MSN, PARP1, NOTCH2NLA, ABCC3, FZD1, SLC26A2, TNFRSF13B, OCSTAMP, NRP2, GSTA1, CLEC3A, SLC37A1,
LRP6, FOLH1, KCNC1, GSTA4, COL13A1, CXCL9, ITGB4, CR1, LPAR3, ATRN, ITGB7, SLC6A1, DMD, GSTA3, TGFBR1, CSF2, CD58, ANO1, GSTA2, PTPRB, KLB, SLC3A2, PLAU, BNIP3, WFS1,
EZR, KCNJ3, ROS1, RDX, LRRTM3, SHH, ADGRE2, ITGB6, TF, ITGB8, KLRC1, CALCR, VCL, NCAM1, KREMEN1, DPP6, RBPJ, CLDN4, CD276, CSK, KNG1, ITGA2B, STEAP1, IL6R, CX3CL1,
SLC26A5, SLC3A1, TMPRSS11E, JAK1, GP2, ABCC6, ICAM1, FST, ADRA1B, DSG3, STT3A, PTPRS, ACKR1, PTPRN, EMB, PTPRJ, AIFM1, KDR, FLRT3, SORL1, GPER1, CD72, GRIA1, TXN, CTNNB1,
CTLA4, SLC24A1, DLL1, CXADR, CAV1, PCDH11Y, RYK, B2M, ROBO1, TACR2, BCL2, PLCG1, MC1R, PLXNA2, MC2R, HRAS, AVPR2, SCARB1, PIGR, CHRNA2, CREB3L3, PCDH11X, RHAG, FZD2, KCNE5,
VWF, ANO3, GJB2, TLR2, CX3CR1, TEK, P2RX1, NPTN, IFNAR1, GJC1, HLA-C, PYCARD, FLT3, FCGR3A, SLC26A6, TMPRSS15, CLDN5, LRP5, RHD, ANPEP, CNR1, ZNRF3, RAMP3, IGHV3-30, PTPN1,
FCGR2A, SLC16A2, RHCE, MMP2, EPCAM, PRSS8, CD59, MUC13, F11R, POPDC1, PAM, CSN1S1, CD27, M6PR, SEMA4C, ADAM8, TENM1, ACE, PIGA, SLC29A1, IL6, GDPD5, CSF3R, HJV, CD36,
CEMIP2, AVP, CXCL12, SCARB2, TM4SF5, NPPC, AXL, LAMP1, TMX1, CXCR4, GDNF, STIM1, CLN3, PTPRM, CALCA, LINGO1, CD300LF, PTPRCAP, NHERF1, AGER, SLC4A3, GP9, SLC8A1, SLC19A1, CCKBR,
NPHS1, POMC, LRRN1, CSF2RA, MGAT5, CHRM3, KIR2DS4, GCG, GPNMB, LRRTM1, CLN8, CD5, TNFSF13, GJB1, LMAN1, STAT3, THPO, CD33, TMEFF1, PDGFRB, IGF2R, CLEC5A, GNRH1, CSF1, UPK1B,
TRPV1, BEST1, GRM1, SORT1, MRAP, SFTPC, XBP1, TMPRSS11D, MUC12, INSL3, SEMA3A, ASIC2, CNIH2, SELP, CD22, TLR9, L1CAM, KLRC2, KCNQ2, CRB1, P2RX7, KRAS, SLC46A1, PLXNA4, ADAM28,
FGF2, CD7, MME, TMPRSS9, MUSK, LEPR, HSF4, MYD88, EDNRA, NSF, DRD2, IFNA1, TACR1, ATP7B, CCKAR, SOD2, CD70, VKORC1, KREMEN2, C5AR1, SLITRK6, TREM1, GRIA2, SLC31A1, PMEPA1,
SPPL2A, TAC1, PLXNA1, AQP2, ADGRE3, TLR3, PKD2, CDH5, ESR1, SLC26A4, UPK3A, PRKN, CCR2, FCRL1, ATP2A1, LRIG3, ITGA2, RTN4R, ZHX2, THY1, DNER, TENM4, TAP1, ORAI1, APLP2,
SLCO2A1, MMP9, CD48, PLXDC1, NEO1, CLDN3, ADAM15, OXTR, AQP3, RGS9BP, TSPAN7, GPHRB, GPHRA, CREB3L4, IL1B, PLP1, ADM, EPHB4, LYZ, GLB1, RER1, LIFR, LPAR2, CD80, GLRA1,
AREG, TLR1, ITM2B, CLTRN, KCNA1, PRL, PTPRK, MBTPS1, TJP2, KCNV1, IRS1, CCR1, TRDN, CALR, TAPBP, ANO4, C1R, SLCO1B1, DYSF, CXCR1, NMBR, SLC26A3, SLN, AQP4, ITGB1,
STEAP4, TNFSF8, TRH, STEAP3, LEP, PTK7, PTPRH, CLEC1B, GOLPH3, ATP6AP2, MUC17, CLRN1, CD209, FCRL3, CHRNA1, ADAM22, SEMA6B, SLC40A1, RXFP2, MPZ, ABCA9, FOS, SLC13A1, TIMP2, DGKQ,
MOG, DSC3, CD2, KCNA4, SIGLEC7, RHCG, TMED10, EDNRB, VIPR1, LRIG2, PLA2G1B, PROCR, MARVELD2, COLQ, KCNE4, ACVR1B, HCN1, ANO5, ST6GALNAC3, FADD, PTPRC, CKLF, NRXN1, RPN1, DSG2,
MEGF10, HCN2, SEMA5A, ACE2, SST, CSPG5, PTPN6, NRG2, PTPRU, LPAR1, LTK, ZP2, TJP3, TLR7, CSN3, LILRA6, LAPTM5, MAN1B1, TNFRSF12A, NECTIN1, UNC5A, B4GALT6, OPRL1, NNT, CDC42,
ADGRB2, KLRD1, SLC13A2, CRHR1, HAS1, FRRS1, SPTB, GPR34, FLNA, CLIC1, ABCG4, TFF3, SLC34A1, PROM1, KLRC4, TRPA1, TRPM8, CEACAM6, KLRB1, FXYD2, NPC1, DMRTA1, ANKH, MRC1, DCSTAMP,
CBL, VEZT, RHBG, THBD, PDLIM7, PALS1, SYT1, RAC3, LBR, SLC25A17, MAG, RAC1, KCNB1, PTGIR, CACNA1S, DSP, FPR1, TMPRSS5, IL4, YME1L1, KIR3DL2, KCNJ12, P2RX3, SPN, SIGLEC8,
NTS, SELPLG, MGAT1, MAPK14, VANGL2, PROS2P, BTC, ANO9, RIC3, FPR2, TRPV3, SLC19A2, SCNN1G, SLC16A7, LAG3, DNM2, CCK, NTN1, SLC4A2, FZD4, SEMA6D, GRP, TRPV5, NTRK1, HCN4,
MICB, TRPV4, PRSS36, VIP, SCNN1A, CNMD, WARS1, CHST8, TM4SF1, ADGRE1, CSMD1, CD300E, PLXND1, SCAP, RXFP1, EPHB2, GCGR, CD93, CLPTM1, NUMB, CYB5A, FLRT2, MEGF11, SLC10A2, ESAM,
CRB2, CLCA1, TM9SF3, EPHA1, SLC6A2, TMBIM6, GJA4, ENPP1, NRG4, MUC2, B4GALNT1, PTPRG, HSPA4, CD86, CASR, TACR3, CAT, SLC4A4, TSPO, CXCL8, UNC5B, TYR, TGOLN2, KCNJ1, DDR1,
CREB3L2, SLC39A4, SLC1A5, EMD, RAET1G, FGF19, GRINA, TMPRSS13, ADAM11, REN, NRTN, LAPTM4A, ADRB1, ITM2C, CRYZ, UPK1A, ZP3, F2R, MMP25, CCND1, MIP, GHRL, PCSK6, PDGFB, MAVS,
PODXL, NPTXR, FCER1A, LGR4, G6PC1, NDUFA1, PTN, PLG, CARS1, PSPN, PEAR1, VAPA, ABCA6, KIRREL1, TPTE2, CLEC4A, RNF43, SLC25A3, SLC35A1, ITGAM, EREG, GLI1, HPX, LPO, ZFYVE9,
KIR2DL2, GPR61, TRPM5, ADAM23, TMEM98, ACVR2A, AOC3, ADRA2A, TMPRSS7, SSPN, DCC, NPR2, CLCA2, TPTE, LCP2, TYK2, CD84, NLGN1, ICAM3, CLDN16, ADRA1A, TAS2R1, TPSG1, NTSR1, LRRC8A,
PTEN, SLCO2B1, PIEZO2, AIG1, EMP1, NRCAM, BDNF, IL5, VAV1, SLAMF1, SLC1A3, CLEC4M, CASQ2, AQP10, MBP, IL4R, GNLY, SLC67A1, UPK2, CD8B, STAT1, CTNND1, CASP7, SLC16A3, ABCA1,
HLA-E, HMGA1, MFHAS1, DGKA, LTA, WNK1, RPA3, GPR39, STRA6, PCSK7, ABCA8, ALCAM, CHRM2, ENPP2, MST1, ENPP3, NPS, EMP3, HRH1, GLP1R, LETM1, IGF2, CSPG4, PLAUR, TM9SF1,
C1S, PLXNB3, RTN4, MSH6, RHBDL1, SLC2A10, LGI4, CSMD2, GALR3, ABCC4, GALR1, GCC2, NRG3, CD99, THUMPD1, KCNN4, PGRMC1, CNGA3, HEPH, FITM2, TFR2, LTB4R, ZP4, PXN, GRM2,
TMEM144, CLN6, HRH3, CLN5, RHBDD1, RAET1E, CPD, GNAQ, DDR2, ADGRB1, LAP3, OPALIN, ASPN, KIRREL3, CASQ1, SMAD2, STK4, SYT2, SPINT2, HGSNAT, ADAM2, EPHB3, TRAF3, PKHD1, WNT3A,
MAPK3, CTU2, FCRLA, GJB3, ANGPT1, UBL4A, CELSR1, PTPRO, FAP, PKD2L2, PLXNC1, GRPR, CREB1, SLC27A1, A4GALT, TMC8, ZP1, MCTP2, CABP7, SLC20A1, PRRT2, ADORA2A, ROBO4, ACOT7, WNT2,
TLR10, HFE, TLR5, NPC1L1, SMAD4, LMTK2, SLC5A2, GGCX, SHISA9, SGCA, HTR3B, KIR3DL1, CGN, FXYD7, PRKD3, ABCA4, GP5, LRP2, ENTPD2, SUCLG2, PSMA7, MS4A3, USH2A, ITGAL, TIMP3,
TMX3, MFRP, UNC93B1, ENTPD1, PRAF2, GNRH2, PIGM, BEST2, AQP5, SLC5A5, ACVR2B, CACNA1G, PRIMA1, ANO8, LY9, APBB1, PLPP3, PDXP, FES, TBXA2R, FITM1, COL25A1, TIE1, FZD8, PMEL,
CD1E, TMEM127, CLEC2D, SLC25A1, CKAP4, MRPS7, IGSF9, CELSR3, KCNQ3, MC3R, OGDH, SLCO1C1, STAC, CEACAM8, CSMD3, MPZL1, PTPRR, ADGRL1, OR8B8, OTOP3, OTOP2, OR10A5, OR5P2, OR8D1, OR8D2,
RNASEH2A, SIT1, BAMBI, DPP10, ICAM5, GHRH, GRIN2A, NCR1, ITGA4, FGF21, MUC3A, PNPLA6, SPPL2B, DGAT2, PRP4K, AQP7, MCOLN1, LAX1, VAMP2, BANF1, LRRC19, CADM1, NFASC, WNT1, F7,
SEMA4A, PKD2L1, TNC, SLC7A9, ASGR2, FGFRL1, GET1, ALK, EPO, TLK1, JAG2, LAYN, SLC13A3, ST6GAL1, FCAMR, STEAP2, KCNJ5, PTPN13, CDH23, ABCG1, MARVELD3, DPAGT1, ULBP1, EPB41L2, TRPV6,
IL17RA, CASP2, LY96, BCAP31, SOD1, ENTPD8, MTOR, ATP2A2, GZMB, LST1, ABCC10, CHODL, ABCC2, MARK2, MAP4K5, KCNK10, LGALS3, BMP1, PLXNB2, LRRTM4, GPRC5A, ACHE, C3AR1, MOSPD3, UCP1,
SSTR1, ADGRB3, FUT2, EFNB3, SLC2A14, LGALS7, CMTM3, IYD, SEMA4G, CHST11, TNFSF11, CD74, SIGLEC14, LAMP2, KIDINS220, SLC39A6, PEX19, IFNGR1, SYP, JAK3, TMEM204, CDH11, CDH13, SLC37A4, NETO1,
TNFRSF17, HTR1B, SPPL3, BRS3, OTOF, CTSB, LRRC32, HLA-DMA, HMGCR, CATSPER1, ABCB9, BOK, VN1R1, SELE, CALY, F2RL1, SLCO1B3, TOMM40, SYNGR2, ORAI3, CCL3, BCAM, SGCD, CD300LD, SLC29A4,
PTGDS, LAIR1, HTR2C, AKAP17A, GJC3, FIBCD1, PRRG2, SEMA3F, DRD3, APEH, BIRC5, CLEC6A, ASGR1, LGALS4, SEL1L, ERN2, SLC22A2, PPA1, RAET1L, GRM5, SSTR2, GALNT12, CHPF, SIDT1, PLPP5,
LRIT3, GZMK, GPRC5B, CHRD, SLC16A4, HMBS, UQCRFS1, MAL, VANGL1, RIGI, ST8SIA2, GCC1, LRFN4, LTB, SFTPB, CMTM2, SIRPB1, MCFD2, TIMD4, ANO10, GPR3, VDAC1, UNC5D, CRH, SLC13A4,
TSPAN33, PYY, CNGB3, SELENOK, MMP7, SERPINH1, CCR3, AMIGO1, EDN3, KCNK4, SLC7A11, VEGFC, ACKR5, DNAJC1, CD300LB, FAM168A, FLRT1, DISP1, SLC10A7, GUCA1B, KCNK18, TMC3, IL15, SLC2A2, CD6,
CTSA, CYB5R3, TLR8, KCNJ4, TRAF6, ALG10B, NLE1, ADAM19, TNFRSF25, FGF7, TRPC3, CD1D, GAPT, RABAC1, VPS35, UTRN, S1PR1, ANTXR1, B3GNT1, RHBDL2, RNF128, CDKN2A, GIPC1, EDN1, BFSP2,
INSL5, SLC37A3, TALDO1, ATRNL1, APOE, DHDH, STING1, CRYGD, SLC26A11, TNFSF12, WNT5A, GPR162, SLITRK1, ZAN, PIEZO1, TMEM132E, SLC2A13, RYR2, GUK1, IL10, FZD9, TMEM114, CNTNAP1, ADORA3, DSG4,
BMPR2, SIGLEC10, SLC35A2, MOSPD1, CWC15, TRPM7, SLC22A6, SLC22A8, CPE, CUBN, WNT2B, HBA2, RBMS2, TRPM4, STAB1, MAPK8, SLC26A8, CTSD, SCN1A, SYNJ2BP, SMAD3, SEMA5B, SYVN1, NCLN, GYG1,
SLC2A6, PVR, VCAM1, TOMM20, JTB, FKBP1A, P4HB, GHRHR, VMP1, XIAP, ORMDL3, CEACAM3, ACVRL1, CACNA1A, ILK, FZD6, SLC16A10, GDAP1, CXCR2, NTF4, SNX27, TNFRSF19, KCNH5, PLPP1, CRB3,
SLC20A2, TGFA, PATJ, CLMP, TNFRSF11B, PROS1, ACP3, SLC15A1, NEDD4, CD180, INSRR, KCNJ10, ENG, ITM2A, PNOC, UGT1A9, CLDN6, CBS, IL1A, PTGDR, MDK, PKP1, UTS2R, DIABLO, ARRB1,
SNX31, ABCA2, MCOLN3, HBA1, CD200, UCP2, ITGA3, TMEM100, SEZ6L2, KISS1R, FZD5, NIPA1, ATP8A2, CDK2, PTAFR, SYNE1, SLC28A1, UGT1A1, PLEK, PTHLH, BAK1, DHFR, ITGA5, AQP11, ATF4,
SYPL2, MMP16, RBMS1, MS4A5, ADGRL2, FZD10, AMFR, FCGR3B, BMP2, MPV17L, SLC16A8, OCA2, PTGFR, PHEX, KCNA5, HEG1, APLP1, IMMT, CMTM1, GPR139, ADCY6, ERMAP, CREB3, TNFSF4, GNRHR2,
KEL, TIMM23, APMAP, ADGRD1, ADCYAP1, CALN1, TM9SF2, CLCN2, EPGN, LAMB2, SLC19A3, NEU3, CARD17P, GJA3, NRAS, CNTNAP2, CLCN5, CASD1, FXYD5, DNTT, TRPM6, ARTN, TMEM9, CDC50CP, NPBWR2,
POFUT1, ACSL1, OMG, LY6E, CELSR2, PRSS53, PDGFRA, SPP1, SLC22A13, CYBRD1, SLC18A2, ABCD3, CNR2, CHSY3, CXCR3, KCNC4, ITGAV, IL21R, NHERF2, CCL2, SEZ6L, TLR6, PTCH2, TRAPPC10, SLC23A1,
PGLYRP1, TRPV2, GALR2, LIM2, IRF3, GAST, CDC50B, CD200R1, ARF1, SLC38A8, TMEM130, TMBIM1, TMED6, CALHM3, CALHM2, PCNX2, EVA1C, IGFL1, TMEM108, TMCC3, ABCA10, TMEM45B, SHISA6, CRYBG2, LKAAEAR1,
EMC4, OR52J3, TCHHL1, OR1A2, OR1A1, TMEM25, DOP1B, NAPSB, FAM3D, TMEM92, TLCD3B, DPY19L1, SLC18B1, TMEM44, IGFLR1, GOLGA5, LRP10, EPHA2, HRH2, GAS1, MCHR1, TREML1, VSTM1, YIF1A, SLC18A3,
CHST10, MEMO1, TNS1, GAPDH, ADCY8, OPCML, GSG1L, FLNC, SGCG, BEST4, C1QBP, DLL4, TNFRSF18, AP2M1, DKK1, AMIGO3, CHST3, BNIP3L, ST7L, MMP17, MARCHF8, KCNK2, IGSF11, MUC5B, GOLM1,
CLCA4, BCHE, CDK6, SYT11, KCNK9, BMP4, IGSF1, ACVR1, KCNK3, NINJ1, PTK2, KLRG1, P2RY2
